Organism: Caenorhabditis elegans
Source: Gene Ontology annotations
Aspect: biological process
Evidence codes: IBA biological aspect of ancestor; IEA electronic annotation; IMP mutant phenotype

Genes annotated directly (5):
- dnj-9 (J domain-containing protein): involved in, IBA
- immt-1 (MICOS complex subunit MIC60-1): involved in, IMP PMID:20578245; IBA
- immt-2 (MICOS complex subunit MIC60-2): involved in, IMP PMID:20578245; IBA
- moma-1 (MICOS complex subunit MIC27): involved in, IEA; IBA
- W04C9.2 (MICOS complex subunit MIC13): involved in, IBA

GO term: cristae formation
The assembly of cristae, the inwards folds of the inner mitochondrial membrane.
Identifier: GO:0042407
Parent terms: is a inner mitochondrial membrane organization
